Norovirus Hu/GII-4/CGMH09/2006/TW full_polyprotein 1..1699
Homo sapiens, Enrichr library Virus-Host PPI P-HIPSTer 2020

Set type: human proteins that interact, or are predicted to interact, with a virus or viral protein
Resource: http://phipster.org/

Genes (56):
FASLG, STAT3, ESR1, TRIB3, DIAPH1, NPM1, EZR, VCAM1, F2, YWHAG, CD8A, ARRB2, YWHAB, ATM, STAT1, CTNNB1, TRIM28, TERF2, EP300, CUL3, TERF1, BAG3, YWHAH, TRAF2, SRPK2,
VCP, PLEC, SQSTM1, HSP90AB1, CUL1, CSNK2A1, YWHAE, FN1, TAP2, ABL1, HSP90AA1, CALR, MSN, GRB2, YWHAZ, YWHAQ, LILRB1, CBX5, BRCA1, EGFR, TUBB, VARS1, TP53, CDK2, TARS1,
HSPA4, SFN, PKM, APP, EVL, SRC
